Relations of Homo sapiens MITF in MSigDB transcription factor motif sets, through Pathway Commons

MITF has its expression controlled by AR; ATF2; ATF3; ATP12A; CEBPA; CEBPB; CEBPD; CEBPG; CREB1 [PMID 10942418, 10982026, 18281284, 18786412, 19403660, 19995375 and 7 more]; CUX1; DBP; ELF1; EN1; ESRRA; FOXA1; FOXA2; FOXC1; FOXF2; FOXJ1; FOXJ2; FOXM1; FOXO1; FOXO4; GABPA; GABPB2.
MITF has its expression controlled by GATA1; GATA3; GCM1; HNF1A; HNF4A; HOXA4; IRF1; IRF2; JUN; LEF1 [PMID 10747853, 10942418, 10982026, 18281284, 18786412, 19403660 and 8 more]; LMO2; MAF; MAFG; MAZ; MEF2A; MEIS1; MSX1; MYOG; NF1; NFE2; NFE2L1; NR1H3; NR1H4; NR3C1; ONECUT1.
MITF has its expression controlled by PAX3 [PMID 10942418, 10982026, 18281284, 18786412, 19403660, 19995375 and 7 more]; PAX4; PBX1; PITX2; POU2F1; POU3F2; PRRX2; REL; RELA; REPIN1; RFX1; RXRB; SOX9; SP1; SRF; SRY; STAT4; STAT5A; TCF4; TP53; VSX1.